Organism: Homo sapiens
Source: GenCC gene-disease validity submissions

Genes (4):
- FBXO38 (F-box protein 38): supportive (autosomal dominant, Orphanet) PMID:24207122
- HSPB1 (heat shock protein family B (small) member 1): supportive (autosomal dominant, Orphanet) PMID:15122254
- HSPB3 (heat shock protein family B (small) member 3): supportive (autosomal dominant, Orphanet) PMID:20142617
- HSPB8 (heat shock protein family B (small) member 8): supportive (autosomal dominant, Orphanet) PMID:15122253

Disease: distal hereditary motor neuropathy type 2
Identifier: MONDO:0015352
